GO term: protein auto-ADP-ribosylation
Species: Canis lupus familiaris
Database: Gene Ontology annotations
Description: The ADP-ribosylation by a protein of one or more of its own amino acid residues, or residues on an identical protein.
Identifier: GO:0070213
Synonyms: protein amino acid auto-ADP-ribosylation
Parent terms: is a post-translational protein modification
Aspect: biological process
Evidence codes: IBA biological aspect of ancestor; IEA electronic annotation

Genes annotated directly (2):
- PARP12 (poly(ADP-ribose) polymerase family member 12): involved in, IBA; IEA
- TIPARP (TCDD inducible poly(ADP-ribose) polymerase): involved in, IBA

Genes annotated directly: involved in, IEA (5):
- PARP3 (poly(ADP-ribose) polymerase family member 3)
- PARP16 (poly(ADP-ribose) polymerase family member 16)
- PARP6 (poly(ADP-ribose) polymerase family member 6)
- TNKS2 (tankyrase 2)
- PARP1 (poly(ADP-ribose) polymerase 1)
